Gene set: cortex of cerebellar vermis
Species: Mus musculus (genes given as human orthologs)
Database: Harmonizome dataset Allen Brain Atlas Adult Mouse Brain Tissue Gene Expression Profiles
Set type: tissue
Association: gene-tissue associations by differential expression of gene across tissues
Measurement: gene expression by in situ hybridization

High expression (991):
ATXN7L1 ATP1B2 KRABD3 RPTOR IFT140 LIN28A ACOT2 MAB21L4 CDKN1B CNTN6 PREX2 CBLL1 PIGG C1orf21 EHD2 MAPKBP1 KMT2A CADM3 FOXK2 PCBP4 ZNF787 PHC2 KNDC1 CEP120 FGF7
IMPDH1 ZNF445 MTCL1 UAP1L1 LRIG1 THAP12 GRIA4 APPL2 CASQ2 LHPP CEP126 APH1B PPARGC1B FAM78B B3GNT5 KCNN3 PALM THRAP3 GPR37L1 MYBPC1 MRTFB NAT8B PAQR6 MLPH B3GALNT2
STRN3 HIPK2 DIPK2A ITPRIPL2 G6PD GPR180 DCUN1D5 SFXN5 EN2 TBX3 DUSP10 CDC42BPA PI16 MAZ CCNK SNRNP200 TMBIM1 CCL3L3 POLR3K TMEM47 PRSS57 DGKZ PPFIA1 CNR1 ST8SIA5
CALHM2 FOXP4 PROK2 ARHGAP5 TJP2 RNF19B CHN2 RMDN3 ARRB1 TSPAN11 MRPL9 DPF3 ABLIM1 PDE5A CORO2B SRD5A3 RICTOR PPP1R17 GDF10 ZNF780B RPRD1B THEM4 HCN4 TEX261 LOC100507656
LCAT PRKG1 RDH11 PEX13 PTCHD4 FNIP2 HK2 PIEZO1 FAM107B XRCC1 MIA3 RO60 SLC22A4 ARHGAP31 GPR63 METRN DAO RELA HOMER3 ARHGEF37 RCOR2 CYTH3 JUP GRIK2 PCSK6
PTPRZ1 HOPX SLC4A4 RNF112 SVIL UBE2L3 CEP76 BCAR1 PMM2 CERK SLC41A3 TMEM201 MYORG ATXN7 KITLG UBN2 NWD1 CDH22 COXFA4L2 HBEGF ALPK2 LHX1 RELN NEUROD1 RBL2
SESTD1 SYNDIG1 DAP VPS13B PCP2 DIRAS2 TIMP4 SLC1A6 INTS11 PIM1 EDNRB PIGK CALU KCNT1 GAREM2 ZDHHC14 CXCL14 LGI4 SFR1 SMC3 SPRY3 TRPC3 HSD11B1 PCDHAC2 RIMS2
ATP2A3 ARAP1 LRRFIP1 AFF1 FAM107A SLC9A3 DRG2 LAMTOR3 YPEL2 NAV2 KRT76 OR1L8 KRT27 PATJ PSPC1 ETV1 GRIN2C INTS6 MTSS1 HERPUD2 NPAS3 CDC42EP4 GNG13 NREP SLC25A18
PIGS PAXBP1 MRGPRX4 SLC25A40 BTG1 PPP6R2 EFHB SNRK SYNE1 PLEKHD1 ZIC1 CUL3 CD248 PHACTR4 A2M SEPTIN2 VIM RAPGEFL1 KCTD2 KCNC1 TREML1 TOMM40L PDHX ORAI3 KHNYN
GRID2 CBLN1 POGK SYBU DCK CATSPER1 UBASH3B MMP24 UGGT2 ASTN2 CRTAM PDCL H4C16 SLC20A2 INPP4A SCRN1 GLI1 PRPF38B PTPRR HEPACAM PITPNM1 CEP72 SPTB CLCA4 DIPK1B
SLC6A1 SLC35D1 PSD2 EMC7 IER3 PLXDC1 GSAP ACSBG1 KIT GALNT13 TTLL5 GDPD1 HDAC8 ZNF526 IDE DGKD THSD7A PDP2 PPDPF LXN INPP5E DUSP5 GNA13 STK17B MRPS15
GRM4 DNM3 KCNA6 PRDM16 CCDC28B SOX15 ITGB1BP1 SLC35C1 PROP1 TSPAN31 CHERP MTCH2 CLDND1 CNPPD1 RFX4 ERC1 HNRNPL CRHR1 PTPN13 FGD3 TRIM10 CELF4 SCN2B PRAG1 TMEM94
ZNF775 NR1I2 TMEM109 MPP3 ELOVL2 PTPRM EEF1AKMT1 DIDO1 TST ODF2 GSKIP VPS37D CDK5RAP2 RRP1B ARHGAP26 MRPS25 EBF1 PHF8 WNT3 ANO6 SHANK3 ST3GAL2 SMG1 GLDC HOXA3
CHD7 ACKR1 RMND5A CBLN3 SMARCD2 CEP295NL EXTL2 RGL3 BTBD3 FAM117A PTPRA HES3 SELENON THOC7 TREH P2RX4 MLLT6 ZNF687 SYTL3 MCC BRPF1 HIF3A RGS8 PLEKHG2 DEGS1
PDE9A GAB2 PKP3 GIT2 JMJD1C IL16 PTPN9 MPEG1 NEXN NTM STAC PCDHGA9 TSPAN15 ALS2 SRSF11 CCNT2 IPO5 MYBPC3 TMEM64 SLC7A10 NTN1 PLPP6 POLR1B STRIP2 MANBA
RXYLT1 PPM1B HPCAL1 SAT1 COX17 AQP4 TXLNB LURAP1 PHF3 SAXO5 ITCH TMEM41A SLC66A2 FMOD EXPH5 NEUROD2 CDH18 SPSB1 CDH15 SLC1A3 SELENOS PALS2 PEPD DIPK1C HIPK3
HYLS1 UQCR10 WIZ FAR2 ARHGAP20 DUS3L SMOX RUSC1 OPN3 CARD6 SLC7A8 RAD9A CABP4 ZBTB46 WNK2 RNF43 GOLGA7B ATN1 KCNIP4 LRP8 SEC61A1 AKT2 MAN2A2 HTR1B ASPH
FAAP100 KHSRP SRRM4 RNH1 MAX RPS6KA1 KCNK10 CHML MTUS1 LGR4 PCGF2 ARAP2 PCDHGC3 VGLL3 LIN7A PAGR1 ABCG1 PCED1A EXOC6B PAPPA2 PSEN2 UBL7 ADAMTSL1 THOC2 CELSR1
BOC MPZL1 SYNE2 PCDHGA8 LRRC20 MIER1 SRI CAMKK2 PLP2 FOXO3 WSCD2 CALB2 SPECC1 MYEF2 LAPTM4B DDX17 LALBA KATNB1 SNAPC3 VWCE PPT2 SKI WFDC5 ZNF394 SLC9A5
ARFGAP1 POLE4 COL18A1 ZRANB1 ARFRP1 PTAR1 EML5 PCDHGA1 PPP1R16B SGMS1 LUZP2 DCAF6 DOCK9 CNDP2 CKAP4 KIF13A CHD8 SAMD8 TUT4 NRG2 TMEM145 QRSL1 DDIT3 PLA2G7 PWWP2A
AGTRAP RAB43 PLA2G2E TRIL PSORS1C2 CTHRC1 C1QTNF12 PYCR1 CNOT4 ZNF219 SERINC2 HECTD4 MYO10 PHACTR3 RAB5B CENPN ZNF799 MGAT2 TEX2 PTPRC PTPN22 TNC PHF2 PIGC ST8SIA2
PHF5A TLNRD1 PPP2R5B CYP4F12 BRD10 C20orf141 TOB2 BTBD1 ZNF142 BCL6 MSI1 GTPBP10 DARS1 MALT1 TFCP2L1 TOLLIP STK36 TRIM29 DPP6 RPS6KB2 DACH1 DNAJC3 HERC3 TSPAN9 SRL
IGFBP5 RGMA HOXD1 GNAQ GLIPR1L2 DYNLT1 FZD1 SIX2 PLA2G2F LINGO3 GFM2 SON RAF1 FRS2 SPHKAP HTRA1 ZIC2 H1-0 ABCD3 FOSL1 PAX6 MMP25 AUTS2 MRPL49 TAF1C
COL5A1 GPR137C LOC390937 AIFM3 INPP5A LRCH1 SHISA6 GPRC5C BCAR3 EXOSC1 MAST1 TMEM135 GM2A IK CA5B SCFD1 OPA3 GIPC2 CCNI PLEKHO1 ITGA3 TMEM89 NOBOX CEP85 SCNM1
MPIG6B PKD2L2 IGLON5 ASRGL1 DYTN ZEB1 ZNF608 GOLPH3 PPTC7 SRGAP2 NEURL1 CSDC2 SRRT BATF2 MIER3 C18orf32 ZFP36L1 SEC31B PUM2 TFF1 JRKL PRIMPOL WDR20 TMEM132A ERRFI1
PLPBP PLEKHO2 NYAP2 CNKSR3 ARL4C PLXNB2 FGF14 WHRN PELP1 CRKL SLC35E4 KMT5A UNK HSPA14 GFY ARHGAP33 TMX3 KCNIP1 PIK3CA TM6SF1 SNX17 GBF1 OR1S1 HCN1 ICMT
TOP2B AP1AR RUNDC3B TPST2 RIMS3 PPP6R1 PLTP PHACTR2 GOPC MEGF10 RADIL MFSD12 ECE1 VMAC ADPRHL1 CHGB CIZ1 NHSL1 STEAP2 SYT12 TM2D2 SCNN1B YIF1B ELAVL3 PTPRB
TIPE2 C1orf198 LFNG ADAM11 LMNB2 ZMIZ1 FRMPD4 TAF9B CDK17 EIF2AK2 CREG1 FREM1 PORCN SNED1 RGS5 PARP6 NFE2L3 STAP2 FURIN LRRK1 TMEM204 USP6NL RAB34 TCP11X2 ELOVL4
DTX1 CASR TRIOBP ANXA6 ITFG2 AKT1S1 CTBP2 THEMIS RAB5IF ATP13A3 PCDHB8 PCDHGA5 PCDHGA3 FBXO24 ITGA2 TTLL4 PRMT2IP GPC6 NFIC ZNF3 CLEC16A RORA MS4A1 RNF182 RAG2
GRM1 PCDHGB2 CDIN1 ATL2 SMARCC2 TCF20 PAX2 SULT6B1 RIMS1 LHX5 CYP26B1 AIG1 HNRNPLL CCL13 SALL2 INCENP MESP2 HTRA3 DBNDD2 TLE3 HEG1 CCDC137 ZBTB7B HOXC8 CA4
FRRS1L DVL3 PIGT CCDC90B AMER3 ARHGEF26 PC PLXDC2 ZNF266 FSHR NALF1 RAB3D GPD1 LSMEM1 HCN3 SUZ12 DMRTC2 NUMA1 TMEM80 RHOD PSCA LHX9 CCNDBP1 SPOP BZW2
CCDC88A KCNK13 ORAI2 INPP5J TFAP2B IFTAP PIK3R3 NT5M ZNF32 FBXL3 UPF1 COL5A3 ZNF717 ZNF385A TMEM33 LRRC63 NECTIN1 CLCN7 LIPN NUMB CDKN1A MARCHF4 RABEP1 CNBP TLCD3B
PNPLA3 HEATR5A FABP2 IFNGR2 ZP1 SUN1 FOXA2 LY75 SLAIN2 RPRD2 CD70 RYR1 TIGD5 CNPY1 HUNK PDE6H SHPRH PCDHGB4 DNALI1 KLF3 PCDHGA10 CDC42EP1 LIMS2 RAB21 ELF3
MOB4 GOLIM4 BMPR1A ITGA6 CDK16 CLMN LATS2 PEX10 NAAA SYVN1 PCDHGA2 COMMD2 ABCA12 PCDHGA6 ELOVL6 COL27A1 ZBTB44 HOXC13 PLCB3 PVALB SLC24A4 DNMT1 E2F3 SLC2A1 KY
ID4 SIL1 SEC14L2 TMF1 MGAT5 FNBP1 KCNG4 SMAD5 FAM20A MRPL53 VAMP3 INPP5B TRIM3 GID4 ATF7IP ZNF346 CDCP1 PCDHGA4 GAL3ST3 SAP130 ZNF616 USP28 FAM167A TBC1D4 CIRSR
CD79A DNER TUBGCP4 SKIC3 IGF1R PFKFB4 FAAP24 ABHD3 KCTD12 TPRKB DNAH6 GJA1 VLDLR IFT57 EPS8L3 RPH3A PCNX4 FXR2 SFXN4 TBKBP1 C20orf173 AMT PDE1C VASN MXRA8
CFAP300 ZNF777 SVEP1 INTU MRGPRG CAPN15 GAPT SEL1L3 HMGCL CXCR1 PXN SMC1A MTMR4 DBI PHGDH SNX19 UNC5C PATL1 ZNF521 CFL1 PLK5 ZNF865 NEK2 ID2 RASEF
PLCH2 NUP153 KDM5C BDKRB1 ZMAT3 ACAD8 DACT1 NHERF1 ALOX5AP ULK1 FAF2 CDON CD200R1L GFOD1 MAPKAPK2 NLRP10 HEY2 RTEL1 TMEM108 ZFP36L2 CLN6 VSIG10 MITF BICDL1 MDK
AGFG2 NKAIN4 MFRP HHEX ANK3 INSYN1 VAPA LRRC71 SLC12A3 PRKAR2A MFAP3L TSPAN8 LOC101929469 NPR1 ETNPPL GRID2IP CITED2 CBFA2T3 KLHL9 CA8 SAYSD1 KYAT1 SMARCD1 PCDHGB6 COL9A3
WASF3 PITPNM3 DPY19L3 DEF8 HYKK FCGR1A CACNG7 B4GALT5 ZFPM2 VPS26B CABLES1 TTLL3 DNAL4 DCDC1 ZSWIM9 ARK2N

Low expression (599):
RALGPS2 KISS1 NARS2 ADRB1 TSPAN10 N4BP2L1 NLE1 COMT TERF1 MACIR DCXR MTIF2 ANKRD17 BCL2L2 TSLIG3C TIPIN CATSPERZ CALCRL SFXN2 ATL1 SH3GL3 RCC1 PTPN11 XPO7 PGM2
ZNF524 AURKC B3GALNT1 MRNIP LMBR1 PCGF6 PLA2G6 RPS15 PHKA2 GABRR1 TXNRD2 LANCL2 LRRC25 MYPN PAK3 CHEK1 TANGO2 THOC3 UNC119 FOXM1 FABP5 CDRT4 XXYLT1 ATXN7L3B TFPT
KISS1R GPR61 MC4R MED7 STRIP1 GRPR EXOSC2 ZNF189 MATCAP2 NUDT15 MBL2 NOL3 CYP8B1 CXCL13 LTO1 ARPC1B NDUFS6 DHX30 PPFIA3 TUBA1B PPP1R12A ASPDH POLR1H DDI2 PRF1
SLC1A1 FSCN2 CARD11 WDR47 LIME1 IL20RB BEND7 AGBL4 WNT11 FUCA2 RIOK2 NR0B1 CD2BP2 ADCK1 TBC1D14 FDFT1 NANS CDC42EP2 DUSP19 ARR3 LMBRD1 FBXO32 PRPF38A RAB27B DUSP26
ARPC1A HTR2A ARHGAP19 DNAJC13 ASPHD2 YBEY ASH1L FLJ22184 PTH2R DSG1 CETN2 PSMA7 GGA2 TRAPPC6B MTAP DEDD SSH3 DNAJC8 BARD1 PRICKLE2 ENAH XPO1 RFC4 UHRF1 HSD17B13
EIPR1 CSNK1E IL18R1 PRDM1 DR1 ASXL3 GCLC MRGPRD DENND4A RPS19 HSP90AB1 POU2F2 RIOK3 NSUN2 MYH11 EVI2B OR8H1 SWI5 FTSJ3 CCDC32 TMEM125 VSNL1 SART1 KLHL21 ENTPD5
ARL5A SYN1 F8 MLLT11 KCNMB3 SIDT1 NVL CDC14B IL18BP KCNT2 MYL6B TRPC6 CARM1 ADCK5 MAGEB16 CAPN6 ARMC12 NUDT1 GNG2 SPEG CAAP1 GTSF1 KLK9 KLHL5 CREM
UGT1A3 CRTAC1 ZFYVE19 PLK4 PDE1A RBM6 MPO RIMBP2 MEMO1 AKAP1 EZH1 PDLIM1 DRC3 DPP4 OR2T8 WDR4 EXTL1 CPA4 NDUFB9 SERPINB13 MAGI3 GPC1 ADD1 UBL4B ACOT12
RAB9A RPS28 RBM19 GSTM3 REXO2 BMAL2 HOOK2 TOR1AIP1 RPS23 PTF1A TXNDC5 SLC22A1 MTERF2 LINS1 HNRNPD GNL1 TIMM50 TP53INP1 ARF5 PKN1 RALYL SNAPC1 CCN4 SPDEF ACTL6B
NUDC SAP18 NMT1 AASDHPPT SMURF1 NUDT16 ZFP64 HS6ST3 C3orf52 RPS21 SSBP4 C1orf54 NOL12 SEC61A2 SLC17A8 UBE2E3 RGS4 PLD3 TBC1D10B CDC14A CHCHD6 ADGRG2 YME1L1 CMTR1 ALDH1B1
APLP1 COX7A2 CLCF1 CD300LB ARHGDIA HK1 RPL23 BSCL2 MYH4 TAF9 ARHGAP45 STMN1 CD3E CASP4 FAM241B CACNB1 LINGO1 RPL5 SNAPC5 ARHGEF25 STXBP6 HOMER2 PPIA PEX3 AK5
MARCKSL1 NECAB1 CCDC28A TSEN34 CYP51A1 LEF1 DACT2 ASCC2 DYNLL1 CNNM3 PFN2 RRP7A VPS37C TMEM179 N4BP2L2 AMACR DDX39A NECTIN3 CCDC184 PPIF PDLIM7 HOXA4 SH3BP5L PPARA GALNT16
KCNV2 ZNF410 MTMR6 ZSWIM6 GDF5 CD5 OR4Q3 PIP4K2A RASSF7 FBXO45 WDR1 CCL4 KDM4B SPATA31F1 GPR68 ACP2 POC1A SLC6A7 LOC102723545 RABEPK INSYN2A RNF183 CSMD1 CHRM3 PNMA2
ARFIP2 IL27RA UGT2A1 TSHR FEN1 UNC45A BID NKAPD1 CDH8 MMACHC HACE1 EPM2AIP1 NUCB2 SASS6 ALK CYB5B MRM2 BTRC CCNB3 SIRT3 BMP4 TRO CLEC12A CFAP77 SLC22A17
SERPINI2 OMA1 HINT2 NUDCD3 YPEL3 NHLH1 MS4A6A COX7A2L EIF3C COG2 CCDC81 DENND1C GABRB3 PRKAR1B BNIP3L AHRR ADD2 LTA4H POMGNT2 EVC FANCL RAB27A FAM171B RBSN POLR2C
UCHL1 METTL22 NEIL2 ANKRD10 GNA14 BEND5 ARPC5 PITHD1 SHTN1 DUS1L ALX3 REG4 RERG BAG2 DNAJB9 ZFP42 GNE GRIN2B KHK TRRAP BNIP3 SLCO1A2 SLF1 NTPCR POLR2K
EID3 CCN5 NT5DC2 PCNA SULF2 AP2S1 CEP63 AFG1L PHF23 TUBB2A DMTN KTI12 FBXO22 SNX11 CACNA1H DBNL WDR74 ARHGAP4 CDO1 CWC25 ANAPC4 GIMAP8 TLX1 DOK5 IRX3
IL4 GTF3C5 GABRB1 PAH WNT2 GRHPR MYL6 TRPC5 THBS3 GRIPAP1 PLGRKT DLX6 SRPX ATP11B MRPL32 AP2M1 GALNS HEATR1 HERC2 GFPT2 SMC5 HGFAC FMO2 TCEA2 CTNNBIP1
CD200R1 AURKA L2HGDH RALBP1 SLIT3 MATN4 LEPROT PLD4 CST6 TWF2 GABRA3 ABHD17C EEIG1 RPS6KA4 VPS54 SNTG1 EXOSC7 NOP16 ECSCR MAP1S WEE2 CYP3A5 CLTA THAP4 NOL6
SPATA16 C1QTNF6 MEST SLC13A1 METTL27 HRAS ANKRD11 INTS10 ZBED5 BAMBI TWSG1 MTERF4 AMFR RCCD1 TUBG2 MRTO4 CCL21 FAM110A CUTC C14orf180 TCAF1 CEP250 TCTN3 DMXL2 FAM120C
FRAT1 CRK SLITRK6 KLHL10 ZNF366 FTO ARF6 ALDH3A1 GBX2 LRFN3 NDUFC2 HCAR1 KANSL2 IL27 GET3 ASIC4 ABCB10 CEP170B RIC8A TREX1 ERH PDE4A VPS28 LRP3 PADI6
ANKRD46 ZXDC TMEM175 AMOTL1 CSTF2 TMEFF1 MYOCD NR2C1 KRT23 SLC22A14 PAFAH1B2 MIOX ZBTB34 NRP1 RAD54L DKK3 TESMIN HBS1L TSPO2 NME3 MYCBP2 EPHA4 FGR PFKL CAMKK1
DNTTIP1 SUMO1 MNS1 ROBO1 PNMT TEX10 FBF1 B4GALT3 SERPINA10 FAR1 TASP1 TOX3 LRRC45 SCOC CCS BNIP2 GAL3ST1 VILL SLX9 ROGDI GADL1 EGF PPM1E WDR12 GBP3
CAPN7 HSF2BP SHROOM1 ATP6V0C SLC15A1 ENTPD1 RALA AADAC KCNK9 MFAP2 PAOX PRELID1 SLX4 MRM3 ERBB4 EIF3I CELA1 ZSCAN20 IMP3 ALG6 DYNC1LI1 PCYOX1 CHMP1A ADAM20
